Disease: Glomerulonephritis
Species: Homo sapiens
Database: DisGeNET, all sources
UMLS: C0017658
Class: Disease or Syndrome

Score 0.3 or more (32):
AGT IL1B ADM PPARG CCL1 CCL7 WT1 FAS NPHS1 TNF ALB CCL2 IL10 IL6 COL4A3 CXCL8 IL2 IL18 CCL5 IFNG IL2RA JUND NGF DES CFD
ESR1 CXCR3 POMC CCL3 CCL4 MIR100 MIR10B

Score 0.1 to 0.3 (78):
ACE MMP9 C3 SERPINE1 AGTR1 MMP1 PDGFB APOE FOS GAS6 SPP1 PDGFD AGTR2 AIF1 ALOX5AP ALOX15 ANXA5 AXL C6 MS4A1 CD59 COL3A1 CX3CR1 FBN1 GJA5
ITGA3 ITGB1 ITGB3 LTBP1 LTC4S SMAD1 MMP3 PRF1 PTAFR RGS2 CX3CL1 TBXAS1 RNLS PLEKHA7 VHL CFHR5 APOL1 FASLG C4A CASP10 CD81 CLCN5 DLST FAH FH
CFI ITGB4 LMX1B MAX MDH2 MPO MUC1 PLEC PRKCD RET SDHA SDHB SDHC SDHD LAGE3 SLC25A11 ELP1 DGKE RASGRP1 KIF1B COQ2 TPRKB SDHAF2 OSGEP TMEM127
WDR19 IGAN1 TP53RK

Score below 0.1, mostly text-mined (281):
TGFB1, CFH, VEGFA, BCL2, THY1, IL17A, REN, TLR3, COL4A5, CRP, CST3, FCAR, FCGR3B, IGHA1, IL4, CD46, MMP2, MYH9, PLA2G1B, PRTN3, SPG7, YWHAZ, PLA2R1, FOXP3, TLR9,
PLB1, ALOX5, APCS, DDR1, RUNX1, CD40LG, CD74, CDKN2A, ACKR2, CR1, CSF3, CCN2, CTLA4, FN1, HGF, HLA-DRB1, ICAM1, IL1A, CXCL10, ITGAM, ITGB2, MEFV, MIF, MYD88, NOS3,
CCN3, PLG, PON1, PPARA, SELE, TRIM21, SYK, TGM2, TLR4, TNFRSF1B, UCHL1, SCGB1A1, TNFRSF6B, PADI4, SMUG1, TLR7, NLRP3, ABCA1, ACR, ACTN4, ADAM10, AHCY, ABCD1, AKR1B1, ART1,
ATD, ATM, ATR, TNFRSF17, BRAF, SERPING1, C3AR1, C5AR1, C9, CAST, CASP1, CD28, CD38, CD40, CD48, CD79A, CCR4, CCR6, CNN1, CP, CUX1, CYBB, CYP2B6, DCN, DDIT3,
DNASE1, ATN1, HBEGF, EGF, ELANE, EPHX2, ERBB2, ERN1, ETV6, FCGR2A, FCGR3A, FHL1, FOXD1, FLI1, FLII, FOSB, GAST, GALNS, GDNF, GLP1R, CXCL1, HCLS1, HLA-A, HLA-DQB1, HMGB1,
HRAS, HSPA5, IFNA1, IFNA2, IFNA13, IGF1, IKBKB, IL1RN, IL2RB, IL13, IRF5, ISG20, ITGA2, JUN, JUNB, KIT, LOX, SH2D1A, SMAD3, DNAJB9, KITLG, CXCL9, MIP, MMP11, MMP12,
MSN, NEO1, NEUROG1, NTRK1, NTS, TNFRSF11B, P2RX7, P2RY2, PCNA, PDGFRB, ABCB1, SERPINA1, PRKCA, PKN1, MAPK1, MAP2K7, MASP1, RARA, PLAAT4, BRD2, RPS27A, S100A8, S100A9, S100A10, SERPINB3,
CCL13, CCL22, SELL, SELP, SLAMF1, SLC5A1, SLC5A2, SNRPA, STAT1, STAT3, STAT4, TAGLN, MAP3K7, TCF3, TFRC, TGFB1I1, TGFBR2, THBD, TIMP1, TLR1, TLR5, HSP90B1, UBC, UMOD, VCAM1,
VIM, ZMYM2, NPHS2, CXCR4, FGF23, BAP1, ITGA8, IKBKG, KHSRP, PDE5A, BECN1, TNFSF13, PER2, SPHK1, TAAR5, USP2, SLC33A1, CD163, THEMIS2, NR2E3, CERT1, EIF1, CDK2AP2, TNIP1, IKZF1,
MYL9, ANP32B, HPSE, SUB1, RPP14, PSIP1, CHP1, IKZF3, MMRN1, CIC, CABIN1, CADM1, IL17RA, DIANPH, PAMR1, GREM1, HAVCR1, SIGLEC7, ANKRD1, HPLH1, LAMTOR2, CD274, IL22, IGK, EXOSC3,
IRAK4, DTL, SF3B6, RNPC3, OTUB1, HHAT, PDGFC, C1GALT1, SRR, PAGR1, DHX40, CD276, COL18A1, CNDP1, MTSS2, FOXP2, EGLN3, DBA2, RBM45, EMB, POC5, LAYN, RHOV, MIR146A, WG,
HNP1, C20orf181, PGR-AS1, LOC102723407, LOC102724971, H3P8
